# translation release factor activity, codon specific

Organism: Xenopus laevis
Source: Gene Ontology annotations
Aspect: molecular function
Evidence codes: IEA electronic annotation

A translation release factor that is specific for one or more particular termination codons; acts at the ribosomal A-site and require polypeptidyl-tRNA at the P-site.

Genes annotated directly (2):
- mtrf1.S (mitochondrial translational release factor 1 S homeolog): enables, IEA
- mtrf1l.L (mitochondrial translational release factor 1 like L homeolog): enables, IEA

Identifier: GO:0016149
Parent terms: is a translation release factor activity
